Experiment (factor, PMID, method, cell type, species): VDR 24763502 CHIPSEQ THP1 HUMAN
Species: Homo sapiens
Database: ChEA3, literature ChIP-seq library
Content: genes bound by the factor in one published ChIP-seq study

Putative targets (1183):
AACS, ABCA2, ABCA7, ABHD17B, ABL1, ACACB, ACOXL, ACSL1, ACTB, ACTL9, ACTN4, ACTR3, ADA, ADAM19, ADAM28, ADAMDEC1, ADAP1, ADAT2, ADCY9, ADGRA2, ADGRB3, ADGRE5, ADGRL4, ADGRV1, ADPGK,
AFF1, AFF3, AGFG2, AGPAT1, AGPAT4, AGRN, AGTPBP1, AGTRAP, AIG1, AJAP1, AK3, AKAP7, AKAP8, AKIRIN1, AKR1B1, AKT3, ALDOA, ALKAL2, ALKBH7, AMD1, AMIGO3, AMZ2P1, ANKDD1A, ANKRD10, ANKRD13D,
ANKRD33B, ANKRD39, ANP32A, ANPEP, ANXA3, AOC1, AP1S2, AP3M2, APEX1, APRT, AQP9, ARF1, ARHGAP10, ARHGAP19, ARHGAP4, ARHGAP45, ARHGDIA, ARHGEF2, ARID3A, ARID4A, ARL5C, ARMC2, ARPC1B, ARPC2, ARRDC3,
ARTN, ASAP2, ASF1A, ATF4, ATF7, ATG13, ATG16L1, ATG16L2, ATG7, ATP10A, ATP8B3, ATP8B4, ATXN8OS, AVPR2, AZIN1, AZU1, B3GALT4, B3GNT2, B3GNT7, B4GALT1, B4GALT2, BAG3, BAG6, BAHCC1, BAIAP2,
BARX1, BASP1, BASP1-AS1, BAZ1A, BCKDHB, BCL11A, BCL2, BCL2L11, BCL2L14, BCL6, BCL9L, BCOR, BEGAIN, BHLHE40, BIN3-IT1, BLM, BLMH, BMI1, BMP4, BMPER, BNC2, BPGM, BRD2, BRINP3, BRPF1,
BRPF3, C1QTNF7, C2CD5, CA2, CA5A, CA5BP1, CABLES1, CALR, CAMKK2, CAMP, CAMTA1, CAPN12, CARD11, CASS4, CBLB, CBX4, CCDC149, CCDC150, CCDC30, CCDC83, CCDC97, CCL20, CCND3, CCNL1, CCNQP1,
CCR1, CCR6, CD14, CD1D, CD248, CD2AP, CD38, CD79A, CD82, CD93, CD99L2, CDC42BPB, CDC42EP3, CDC5L, CDH9, CDK19, CDK2AP2, CDK6, CDKN1A, CDKN2C, CDT1, CDV3, CEBPA, CEBPB, CEBPD,
CELF2, CENPL, CEP43, CETN3, CETP, CFD, CFL1, CFLAR, CHD7, CHML, CHRAC1, CHRNA2, CHRNB3, CHRNB4, CHST1, CHST3, CHSY1, CIDEB, CIITA, CIRBP, CITED2, CKS1B, CLCN7, CLEC11A, CLIC1,
CLK3, CLMN, CLSTN1, CMIP, CNOT1, CNOT3, CNPY3, COL11A2, COL13A1, COL16A1, COL23A1, COQ2, COQ8A, CORO1A, CORO2B, CORO7, COX20, COX5A, CPB2, CPEB2, CPEB4, CPLX2, CR2, CRADD, CRIP1,
CRISPLD2, CROCCP3, CRTC1, CRYBG1, CRYZL1, CSF2, CSGALNACT1, CSK, CSTF2T, CTBP1, CTBP2, CTPS1, CTSG, CTSZ, CTU2, CUX1, CXCL8, CXXC5, CYP19A1, CYTH4, DAD1P1, DAGLB, DALRD3, DBNL, DCAF12,
DCTD, DCTN4, DDAH2, DDIT3, DDIT4, DDX39A, DDX56, DENND2D, DENND3, DGAT1, DGKZ, DIAPH3, DIO2, DISC2, DLEU1, DLEU2, DLEU7, DMRT2, DMRTA2, DNAJB11, DNAJB12, DNAJB14, DNAJC27, DNAJC5B, DNAJC7,
DNASE1L2, DNASE2, DNLZ, DOK2, DOK3, DOLPP1, DPF3, DPH3P1, DPP9, DRAM1, DRC10, DRC8, DSCAML1, DSCR9, DTNBP1, DUSP10, DUSP3, DUSP4, DYNLT4, DZIP3, EBF3, ECI1, EDEM1, EEF1A1, EEF2,
EFNA5, EFNB1, EGF, EGLN2, EIF2AK3, EIF2S2, ELANE, ELF4, ELL, ELOVL1, EMB, ENC1, ENG, ENSA, EP400, EPC1, EPHB2, EPN1, ERBIN, ESYT3, ETS2, ETV6, EVL, EXOC3, EXOSC6,
EXOSC7, EXT1, EXTL3, EYA1, F2RL3, F3, FAM117A, FAM20C, FAM43A, FASN, FBP1, FBXL22, FBXO7, FCER1G, FDFT1, FER1L6, FES, FGD2, FGGY, FKRP, FLI1, FMOD, FOSL2, FOXE1, FOXK1,
FOXN3, FOXO3, FOXP2, FOXP4, FRAT1, FRY, FSTL5, FTL, FTO, FUS, FUT4, FUT7, FUZ, G3BP1, GAB2, GABARAPL3, GABPA, GADD45A, GADD45B, GALNT5, GALNTL5, GANAB, GAS7, GEMIN7, GFI1,
GJA1, GJD3, GMEB2, GNA14, GNAI1, GNAI2, GNAQ, GNB2, GNRH1, GOLGB1, GOLPH3, GPATCH2, GPR160, GPR18, GPR65, GPR84, GPT2, GPX1, GPX4, GREM2, GRHL2, GRK2, GRK5, GRXCR1, GSDMC,
GSE1, GSK3B, GSN, GTF3A, GUCA2A, GYPC, H1-2, H2AC11, H2AC21, H2AX, H2BC21, H3-3B, H3C2, HAPLN1, HAUS3, HEXIM1, HIC2, HINT2, HIPK3, HIVEP2, HIVEP3, HLX, HMGCR, HMGCS1, HNRNPAB,
HNRNPD, HNRNPF, HNRNPH1, HNRNPU, HOMER3, HOMEZ, HOOK1, HOOK3, HOXA11-AS, HOXA13, HOXA9, HPCAL1, HSD17B12, HSD17B3, HSH2D, HSP90AA1, HSP90B1, HSPA8, HTN3, HTRA4, HTT, HYDIN, HYI, ID2, ID2B,
IDH2, IDI1, IER5, IFI27, IGFBP7, IKBKB, IKBKE, IKZF1, IL17RA, IL1R2, IL6R, INHBA, INPP4B, INPP5A, INPP5D, INSC, INSIG1, INSR, INTS6L, INTS7, IQCN, IREB2, IRF2BP2, IRF5, IRF8,
IRS1, IRS2, IRX3, ITGA6, ITGB2, ITPK1-AS1, KANSL3, KASH5, KATNA1, KATNB1, KBTBD11, KBTBD12, KCNAB2, KCNIP1, KCNK7, KCNQ1OT1, KCTD12, KDM4A, KDM5B, KIAA0040, KIAA0319L, KLF13, KLF16, KLF4, KLF9,
KMT5A, KPNB1, KRAS, LAMB3, LAMC2, LAPTM5, LARP4B, LAT2, LCP2, LDHD, LENG9, LGALS9, LGMN, LILRB4, LIMK1, LINC00051, LLPH, LMNB1, LMO2, LMO3, LMTK2, LNX1, LPP, LRATD1, LRCH4,
LRG1, LRIG1, LRP12, LRP8, LRRC14, LRRC24, LRRC3, LRRC3B, LRRC61, LRRC8A, LRRC8C, LSM3, LTB4R, LTC4S, LTO1, LY6E, LYL1, LYSMD1, LYST, LZTS1, MACC1, MAD2L1, MAF, MALAT1, MAML1,
MAN2A2, MAP2K5, MAP3K1, MAP3K12, MAPKAPK2, MARCKS, MARCO, MAT2A, MAX, MAZ, MBNL1, MBNL1-AS1, MC4R, MCPH1, MCRIP1, MCTP2, MDK, MED29, MED30, MEF2C, MEF2D, METTL13, MEX3C, MGAT1, MGAT4B,
MICAL1, MID1IP1, MIDN, MIER1, MIR103B2, MIR1205, MIR1208, MIR1229, MIR1284, MIR1288, MIR1289-2, MIR133A2, MIR139, MIR142, MIR148A, MIR150, MIR153-2, MIR1537, MIR17HG, MIR1908, MIR1915, MIR196B, MIR200C, MIR21, MIR211,
MIR23A, MIR499A, MIR610, MIR636, MIR661, MIR7-1, MIRLET7A3, MITF, MOB1A, MOB4, MORF4L2, MOSPD3, MOV10, MPND, MPO, MRPL12, MRPL36, MRPL37, MRPL53, MRPL54, MRPS23, MSL3, MSMB, MSMO1, MSRB1,
MSRB3, MSTN, MTF1, MTFR2, MTHFD2, MTMR4, MTMR7, MTPAP, MTUS2, MUC1, MUTYH, MXD1, MYB, MYBPC3, MYBPH, MYC, MYEOV, MYH9, MYL6, MYO18A, MYO1D, MYO1H, MYO9B, MYOG, NADK,
NARF, NCAM2, NCF4, NCK2, NCOR2, NDC1, NDRG1, NDUFA10, NDUFA3, NDUFAF3, NDUFB4, NDUFC1, NEAT1, NECTIN1, NEFH, NEGR1, NFATC2, NFE2, NFKBIA, NFX1, NFYA, NHSL3, NIFK, NIN, NINJ1,
NIPAL2, NKD2, NLRP3, NMUR1, NOTCH1, NPRL2, NR1I2, NRIP1, NRROS, NSDHL, NT5DC3, NTM, NUDT16L1, NUDT3, NUDT7, NUFIP2, NUP210, NUP50, NXT1, NYAP2, OAT, OAZ1, OBSCN, OCEL1, OGFOD2,
OR2B11, ORAI2, OSM, OSR1, OSR2, OSTC, OTOF, OTX1, OXSR1, P2RX7, P2RY2, P4HA3, P4HB, PABPC1, PABPC4, PACRG, PAIP2, PAN2, PARP10, PART1, PATZ1, PAX3, PBX3, PCBP1, PCBP2,
PCDHGC5, PCK2, PCSK1, PDAP1, PDCD1LG2, PDE1B, PDE7A, PDE9A, PDGFA, PDGFC, PDIA5, PDLIM4, PDZD7, PEX11G, PFDN1, PGAM2, PGBD5, PGLS, PGP, PHACTR3, PHC2, PHC3, PHF10, PHLDA2, PHLPP1,
PHYKPL, PI4K2A, PIAS1, PIEZO1, PIEZO2, PIK3AP1, PIK3C2B, PIK3CB, PIK3R3, PIM3, PIP4P1, PITRM1, PIWIL4, PKD2, PKHD1, PLA2G2C, PLB1, PLCB2, PLEK, PLEKHA6, PLEKHA8P1, PLPPR3, PLXNA2, PLXNB2, PNKD,
PNMA8B, POLD4, POLR2E, POU4F2, POU5F1B, PPARGC1B, PPCDC, PPIF, PPP1R10, PPP1R27, PPP1R3A, PPP2R3A, PPP3CA, PPP4C, PPP6R1, PRDM1, PREX1, PRICKLE1, PRKACA, PRKACG, PRKAG2, PRKCD, PRKCE, PRKCH, PRKCQ,
PRKD2, PRMT9, PRPS1, PRPS2, PRRT2, PRTN3, PSMA5, PSMA6, PTAFR, PTBP1, PTDSS2, PTGER4, PTGES3, PTK2B, PTMA, PTP4A2, PTPN1, PTPN6, PTPRE, PTS, PUDP, PXK, PYGM, PYGO2, QARS,
QPRT, QTMAN, RAB11FIP1, RAB20, RAB24, RAB27A, RAB37, RAB3D, RAB8A, RAD23A, RAD23B, RAD54B, RAG2, RAPGEF2, RASEF, RBM15, RBMS3, RCBTB2, RCC2, RCCD1, RCSD1, RD3, RDH5, REEP3, REG1CP,
RELT, RENBP, RET, RETN, REXO1, RFLNA, RFPL2, RGL2, RHOC, RHOH, RIT1, RNASE12, RNF139, RNF166, RNF34, RNH1, RNLS, ROBO2, ROPN1B, ROS1, RPL10A, RPL27, RPL35A, RPL36, RPL8,
RPLP1, RPP14, RPRD2, RPS12, RPS19, RPS6KA1, RRAGC, RRAS2, RUNX1, RUNX1T1, RUSC2, RXFP4, RXRA, S100A16, S100A4, S100A6, SALL1, SALL3, SATB1, SATB2, SCAND1, SCARB1, SCG2, SCOC, SCTR,
SEC61B, SEMA4D, SEMA6B, SERAC1, SERINC2, SESN3, SETD1A, SETD1B, SETD6, SETDB2, SFT2D1, SFT2D3, SFXN4, SGSM3, SH2B3, SH2D4A, SH2D4B, SH3GLB2, SH3PXD2A, SH3RF2, SHD, SHH, SHOX2, SIGLEC12, SIGLEC16,
SIRPA, SIRT7, SKI, SLBP, SLC13A1, SLC14A1, SLC16A3, SLC19A1, SLC1A3, SLC1A5, SLC20A1, SLC22A15, SLC22A16, SLC22A23, SLC25A10, SLC25A19, SLC25A36, SLC27A2, SLC33A2, SLC35B2, SLC37A2, SLC38A10, SLC38A12, SLC38A6, SLC39A10,
SLC45A3, SLC45A4, SLC52A2, SLC6A19, SLC75A1, SLC7A10, SLC9A8, SLCO5A1, SLFNL1, SLURP1, SMARCA5, SMC4, SMCHD1, SNAPC5, SNHG3, SNORA14B, SNORA17A, SNORA17B, SNORA24, SNORA31, SNORA38, SNORA60, SNORA70, SNORD16, SNORD36C,
SNORD37, SNORD38B, SNORD53, SNORD60, SNORD66, SNORD68, SNORD84, SNORD88B, SNORD96A, SNRPA, SNTB1, SNURF, SNX14, SNX22, SORBS3, SP9, SPI1, SPN, SPSB1, SPSB4, SRA1, SRD5A1P1, SREBF1, SREBF2, SRGN,
SRRM2, SSH1, SSH3, SSPN, ST3GAL1, ST3GAL2, ST3GAL3, ST3GAL4, STAM2, STARD4, STING1, STK11, STX6, STXBP4, SUPT3H, SUSD3, SV2C, SYNGR2, SYS1-DBNDD2, SYT2, TAB2, TACC3, TAF1B, TAF1D, TAF2,
TARBP1, TARS1, TBC1D10B, TBC1D14, TBC1D20, TBC1D5, TBP, TBX15, TBX20, TBXA2R, TCIRG1, TDRD6, TDRKH, TENT5A, TERT, TESPA1, TFRC, TGOLN2, THSD7A, TLCD1, TLE1, TLE4, TLR2, TM4SF20, TMEM105,
TMEM115, TMEM121B, TMEM131L, TMEM17, TMEM171, TMEM179B, TMEM181, TMEM215, TMEM223, TMEM37, TMEM65, TMPO, TMPPE, TMSB4X, TNFRSF14, TNFRSF1A, TNPO1, TNR, TNRC18, TNS3, TOB1, TOB2, TOMM40, TOP1, TOX,
TPPP, TRERF1, TREX1, TRIM35, TRIM38, TRIM41, TRIM46, TRIM56, TRMT112, TRPM1, TRPM2, TRPV4, TSC22D2, TSPAN15, TSPAN31, TSPO, TSPOAP1, TSSC4, TTBK1, TTC14, TTC32, TTC39A, TTC8, TUBA1B, TUBB4B,
TUBB6, TUBGCP6, TULP4, TUSC1, TUSC7, TWIST2, TYK2, U2AF2, UACA, UBALD2, UBASH3B, UBC, UBE2T, UBTF, UBXN6, UHRF1, UHRF2, ULK4, UMPS, UNC93B1, UPB1, UQCRB, USE1, USP2, UST,
UTRN, VAMP5, VAT1L, VAV1, VCAM1, VPS18, VPS26A, VPS37B, VWA1, WBP1, WDR26, WDR38, WDR55, WDR81, WDR89, WFDC6, WNK1, WSB1, WWC2, XKR8, XYLT1, YPEL2, YWHAQ, ZAR1, ZBTB22,
ZBTB47, ZBTB5, ZBTB7A, ZC3HAV1, ZDHHC14, ZEB2, ZFAND2A, ZFAT, ZFP36, ZFP36L2, ZMIZ1, ZNF107, ZNF217, ZNF252P, ZNF280B, ZNF438, ZNF44, ZNF487, ZNF496, ZNF511, ZNF516, ZNF521, ZNF561, ZNF584, ZNF629,
ZNF672, ZNF687, ZNF76, ZNF77, ZNF84, ZXDA, ZXDC, ZYX
